Narrow nasal ridge
Homo sapiens, DisGeNET, all sources

UMLS: C1837761
Class: Finding

Score 0.1 to 0.3 (11):
- COL3A1 (collagen type III alpha 1 chain)
- HRAS (HRas proto-oncogene, GTPase)
- LMNA (lamin A/C)
- NRAS (NRAS proto-oncogene, GTPase)
- PYCR1 (pyrroline-5-carboxylate reductase 1)
- ALDH18A1 (aldehyde dehydrogenase 18 family member A1)
- ZMPSTE24 (zinc metallopeptidase STE24)
- POLR3A (RNA polymerase III subunit A)
- CEP55 (centrosomal protein 55)
- PIEZO2 (piezo type mechanosensitive ion channel component 2)
- WDR73 (WD repeat domain 73)
